Organism: Homo sapiens
Source: Harmonizome dataset GeneSigDB Published Gene Signatures
Set type: PubMedID
Association: gene-PubMedID associations by PubMedID of publication reporting gene signature
Measurement: association by data aggregation

Genes (36):
- ALPL (alkaline phosphatase, biomineralization associated)
- BCL2L11 (BCL2 like 11)
- CALR (calreticulin)
- CAPG (capping actin protein, gelsolin like)
- CENPF (centromere protein F)
- CST3 (cystatin C)
- DNAJB11 (DnaJ heat shock protein family (Hsp40) member B11)
- FADS2 (fatty acid desaturase 2)
- FMNL3 (formin like 3)
- GCDH (glutaryl-CoA dehydrogenase)
- H2AC14 (H2A clustered histone 14)
- H2AC17 (H2A clustered histone 17)
- H2BC14 (H2B clustered histone 14)
- ILRUN (inflammation and lipid regulator with UBA-like and NBR1-like domains)
- JUND (JunD proto-oncogene, AP-1 transcription factor subunit)
- KLHDC3 (kelch domain containing 3)
- KLHL24 (kelch like family member 24)
- MAFB (MAF bZIP transcription factor B)
- MFAP2 (microfibril associated protein 2)
- NDUFB9 (NADH:ubiquinone oxidoreductase subunit B9)
- PEPD (peptidase D)
- PLD3 (phospholipase D family member 3)
- PRAME (PRAME nuclear receptor transcriptional regulator)
- PSMA7 (proteasome 20S subunit alpha 7)
- PSMC4 (proteasome 26S subunit, ATPase 4)
- RALA (RAS like proto-oncogene A)
- SATB2 (SATB homeobox 2)
- SCYL2 (SCY1 like pseudokinase 2)
- SERPING1 (serpin family G member 1)
- SLC2A4RG (SLC2A4 regulator)
- SNRPB (small nuclear ribonucleoprotein polypeptides B and B1)
- SPINT2 (serine peptidase inhibitor, Kunitz type 2)
- TCF3 (transcription factor 3)
- TP53I11 (tumor protein p53 inducible protein 11)
- TROAP (trophinin associated protein)
- UBL5 (ubiquitin like 5)

Gene list: 16996261-Table3
Study: PMID:16996261
Link: http://genesigdb.org/genesigdb/signaturedetail.jsp?signatureId=16996261-Table3
